Organism: Homo sapiens
Source: Gene Ontology annotations
Aspect: molecular function
Evidence codes: IBA biological aspect of ancestor; IDA direct assay; IEA electronic annotation; IMP mutant phenotype

Genes annotated directly (7):
- AADAC (arylacetamide deacetylase): enables, IDA PMID:17936933; IBA; IEA
- ACHE (acetylcholinesterase (Yt blood group)): enables, IDA PMID:3954986
- BPHL: enables, IDA PMID:18256025; IBA
- CELA2A (chymotrypsin like elastase 2A): enables, IDA PMID:20179351
- NCEH1: enables, IBA; IEA
- PLA2G6 (phospholipase A2 group VI): enables, IEA
- RBBP9: enables, IMP PMID:19329999; IMP PMID:20080647; IDA PMID:32196348

Further genes annotated to more specific terms (196):
MMP9, MMP7, PRSS47P, OVCH2, TPSAB1, TLL1, RHBDL1, PARL, F10, KLKB1, CTSG, PRSS8, DPP9, ELANE, PLG, PRSS50, TMPRSS11D, PRSS29P, PRTN3, KLK4, NAALAD2, TMPRSS12, HP, KLK13, CTSK,
CTRC, MBTPS1, PRSS21, KLK10, F12, PROZ, TMPRSS3, TMPRSS11A, TMPRSS11B, HPN, HPR, PCSK4, CFD, C1R, RHBDD2, C2, F11, CELA3A, TMPRSS4, MMP3, PRSS54, C1RL, CTSA, PRSS41, KLK15,
DPP6, CPVL, HTRA3, SEC11A, MMP10, PCSK6, CTRL, LPA, F3, CMA1, HTRA4, PRSS51, PRSS33, F2, PROC, KLK8, TYSND1, KLK12, TMPRSS7, PCSK1, PRSS42P, TMPRSS13, PRSS58, TMPRSS9, SEC11B,
PREP, TPP1, DAG1, FURIN, PRSS27, CELA1, PRRG3, ACE, TMPRSS5, TPSD1, PRCP, KLK14, PRSS56, CELA2B, HGFAC, ADAM8, KLK11, PCSK2, HABP2, CTSH, GZMK, CTSC, C1S, PRSS22, CTRB2,
TMPRSS2, MMP14, CFB, PRSS46P, OVCH1, PCSK7, PRSS3P2, MMP2, CLPP, PRSS53, DPP8, PRRG4, CTSS, F7, MMP13, PRSS2, PRRG1, GZMA, KLK7, RHBDD3, KLK6, BMP1, LONP2, TPP2, CELA3B,
TPSB2, PRSS3, MASP1, AZU1, RBP3, IMMP1L, GZMM, LTF, PRSS16, PRSS55, PRSS1, MMP12, PCSK5, UBAC2, PLAT, KLK5, RHBDD1, DPP4, DPP7, ACOT2, IMMP2L, PRSS12, KLK2, TMPRSS11F, PLAU,
PRSS36, FAM111B, GZMH, TPSG1, MMP8, ST14, TMPRSS6, PRSS23, KLK9, CPD, MMP1, RHBDL2, GZMB, PRSS38, PRSS57, SCPEP1, HTRA1, RELN, TMPRSS11E, PCSK9, KLK3, LONP1, DPP10, MASP2, CTRB1,
PRRG2, PRSS48, HTRA2, RHBDL3, TLL2, F9, FAP, SEC11C, PREPL, MMP11, ACR, CFI, MMP19, ENDOU, PRSS45P, CORIN, TMPRSS15, KLK1, APEH, FAM111A, CTSV

GO term: serine hydrolase activity
Catalysis of the hydrolysis of a substrate by a catalytic mechanism that involves a catalytic triad consisting of a serine nucleophile that is activated by a proton relay involving an acidic residue (e.g. aspartate or glutamate) and a basic residue (usually histidine).
Identifier: GO:0017171
Parent terms: is a hydrolase activity
Child terms with annotated genes: serine-type peptidase activity (197)
